Organism: Homo sapiens
Source: GeneSigDB
Tissue: Liver
Study organism: Human
Platform: miRNA Array
Source paper: PMID 20103675, Table1b1

Genes (16):
- MIR100 (microRNA 100)
- MIR125A (microRNA 125a)
- MIR125B1 (microRNA 125b-1)
- MIR139 (microRNA 139)
- MIR141 (microRNA 141)
- MIR145 (microRNA 145)
- MIR150 (microRNA 150)
- MIR195 (microRNA 195)
- MIR199A1 (microRNA 199a-1)
- MIR199A2 (microRNA 199a-2)
- MIR199B (microRNA 199b)
- MIR200B (microRNA 200b)
- MIR214 (microRNA 214)
- MIR27A (microRNA 27a)
- MIR302D (microRNA 302d)
- MIR342 (microRNA 342)

Signature: Liver_Wong10_17genes
Table 1b. The 40 significant miRNAs correspond to 23 upregulated and 17 downregulated candidates  and the upregulation of miR-222 was the most significant 
